GO term: thrombospondin complex
Species: Canis lupus familiaris
Database: Gene Ontology annotations
Description: A homotrimeric or homopentameric glycoprotein that functions at the interface of the cell membrane and the extracellular matrix through its interactions with proteins and proteoglycans, such as collagens, integrins and fibronectin, to regulate matrix structure and cellular behaviour.
Identifier: GO:1990341
Parent terms: is a extracellular protein-containing complex; part of non-collagenous component of interstitial matrix
Aspect: cellular component
Evidence codes: IEA electronic annotation

Genes annotated directly (3):
- THBS1 (thrombospondin 1): part of, IEA
- THBS2 (thrombospondin 2): part of, IEA
- THBS3 (thrombospondin 3): part of, IEA
